Organism: Homo sapiens
Source: Harmonizome dataset GeneRIF Biological Term Annotations
Set type: biological term
Association: gene-biological term associations from literature-supported statements describing functions of genes
Measurement: association by literature curation

Genes (7):
- GJA1 (gap junction protein alpha 1)
- KCNE1 (potassium voltage-gated channel subfamily E regulatory subunit 1)
- KCNQ1 (potassium voltage-gated channel subfamily Q member 1)
- NOS3 (nitric oxide synthase 3)
- NPPA (natriuretic peptide A)
- NPPB (natriuretic peptide B)
- NPPC (natriuretic peptide C)

Gene set: pacing
